Organism: Homo sapiens
Source: Enrichr library DisGeNET
Set type: genes associated with a disease
Resource: https://www.disgenet.org

Genes (68):
PRKAR2A, EMX2, LEPR, GNRHR, EDNRA, IHH, FLRT3, STS, TSHZ1, CD38, ADRA1A, ADRA2B, AMH, SEMA7A, GHRH, CD44, HESX1, NR0B1, TUBB3, FGF17, SOX10, PROKR2, NRP1, IL17RD, ANOS2P,
CXCR6, GNRH1, DUSP6, EMX1, KISS1R, KISS1, SPRY4, PROK2, HS6ST1, PALM2AKAP2, FGFR1, SOX2, SOX3, NDN, NRP2, ANOS1, BRD2, LPAR2, LEP, SEMA3E, CCDC141, CHD7, EBF2, RMRP, ACKR3,
FEZF1, OTX2, XG, ARNT2, SERPINA4, NSMF, FGF8, TACR3, DCC, BRS3, NR5A1, WDR11, FN1, SEMA3A, SSTR4, GPR42, CSHL1, AXL

Gene set: Kallmann Syndrome
